Organism: Homo sapiens
Source: Harmonizome dataset PFOCR Pathway Figure Associations 2024
Set type: pathway
Association: protein-pathway associations extracted from figures in published literature
Measurement: association by literature curation

Genes (8):
CHD4, SETDB1, CDK2, ATM, RAD51, CDC25A, CDC45, CCNB1

Set: PMC3164457__F5
Mi-2/NuRD complex depletion in germinal center B cells leads to alterations in chromatin, checkpoint activation, and delayed progression through S phase (Pathway Figure Optical Character Recognition, )
Study: PMC3164457
Link: https://pfocr.wikipathways.org/figures/PMC3164457__F5.html
